Gene set: OSX and miRNAs in tooth development
Species: Homo sapiens
Database: Harmonizome dataset WikiPathways Pathways 2024
Link: https://www.wikipathways.org/pathways/WP3971.html
Set type: pathway
Association: protein-pathway associations from curated pathways
Measurement: association by literature curation

Genes (15):
ALPL, BMP7, CTNNB1, DKK1, DMP1, DSPP, HNF1A, KLF4, NOTCH1, NOTCH2, NOTCH3, NOTCH4, RUNX2, SOST, SP7
